labyrinthine layer morphogenesis (GO:0060713)
Mus musculus, miEAA, GO Annotations indirect mature

microRNAs (1):
- mmu-miR-129-5p
